# Ppp1r12a

Organism: Rattus norvegicus
Source: miEAA, miRTarBase mature

microRNAs (1):
rno-miR-133a-5p
